# homologous

Organism: Homo sapiens
Source: Harmonizome dataset GeneRIF Biological Term Annotations
Set type: biological term
Association: gene-biological term associations from literature-supported statements describing functions of genes
Measurement: association by literature curation

Genes (379):
CBX5, LDLR, MIR548M, NAMPT, STRA8, TERF2, FGF12, SPAST, RPL7, FPR3, SIRT3, MEN1, FCN3, XRCC3, ESPL1, SMC5, TP53, ESR1, MIR503, CDH4, PCAT1, ZNF136, CHP1, STON1, FMOD,
PRG2, HAT1, FOXM1, IL18, BIN3, FANCM, XRCC5, BMP1, RUVBL1, HDAC10, ESR2, LGALS13, NF1, TRPV6, HVCN1, SMOC1, EEF1A1, PARD6A, FGA, FLI1, GLUD2, VASP, BACE2, ENAH, ERCC1,
UBE3A, UBE2N, SFR1, S100A7, MUC2, BARD1, OCRL, ACAT1, CMKLR2, EP300, DDIT3, PCDH11Y, PRNP, BCL2, XBP1, HNRNPC, SFTPD, NUMB, HFM1, TRPV1, TBK1, PCSK1, CBX1, BRCA1, IRS1,
CRLF3, LRRK1, PCDH11X, INPP5B, XRCC2, PAX9, NR5A1, MNS1, TDP1, KIF13A, NCAPG2, ATF4, RPA2, DCLRE1C, QRFP, BAP1, BRIP1, AREG, USH1C, RB1, IKZF1, EXO1, ERBB2, AKT1, CAPRIN1,
EP400, HLA-DRB1, XCR1, RNF20, TOP2A, RMI1, MTM1, MLYCD, SEM1, ADRB2, MAP1B, PSMB2, ITCH, AP2M1, RNF4, FOLH1, MIR548J, POLK, GLTP, XIAP, ATRX, POLR1D, EXT1, IGF1R, EDA,
BRD2, GPR25, RECQL5, PGR, MSH2, ADA, TPTE2, GABRB3, WDR35, NOS3, MATK, TNFSF10, DPP9, HSPB8, MOGAT3, FIGNL1, SPIDR, BIRC2, MDM2, NBN, HAO1, RHOV, SMC6, CCDC22, NABP2,
AVPR2, TGIF2, RSF1, PTGIS, FKBP1A, TP63, PTPN12, THEMIS, GTF2I, RNF168, RBBP8, MDC1, REN, BCCIP, DMD, JAK2, RECK, BLM, YY1, GSKIP, DNAAF4, RECQL4, CORT, SWI5, ORMDL1,
TOP3A, EEF1A2, HSPA5, TRPA1, MAP1A, ZEB1, HEY1, FPR2, PRKDC, SIRT6, SOX9, MIR1279, CREBBP, FAF1, PARP1, TLR2, RPA1, GEMIN2, AURKA, AGO2, SLC1A2, CREB1, STAB2, PTHLH, DIXDC1,
GOLGA4, TNFSF11, MCPH1, MAPKAPK3, UBTFL1, EYS, SLC30A8, GABRB1, WFDC12, HSPA1A, PALB2, DLGAP4, AQP1, CBX3, DMC1, FOXO3, TF, TOP1, FTSJ1, PARG, CAPN5, STAB1, DNM1, ZSCAN10, C1QBP,
SORBS2, REC8, DLK2, CHEK1, VKORC1, HEPH, DRD1, SRY, F11, FANCC, CEBPA, RAD52, POLH, COQ4, PUS1, MYBPC3, ATF6, SUPV3L1, STS, SMN1, RUVBL2, GIPC3, GSK3B, AASDH, C3,
MSH4, CXCL8, LUM, TOPBP1, ACBD5, SERPINA1, FANCG, WRN, HABP2, HEY2, POT1, SHISA9, GABRA1, WAPL, IKBKE, PLK1, GPS2, HSP90AA1, LMAN2, POLL, LCORL, EZH2, SIRT1, PML, HBB,
MSH5, UBE2W, CYP3A4, SYVN1, SLC9A1, FABP6, ZNF365, MND1, ITGA2, F8, TBX5, ANXA1, CD1D, AMMECR1, PLIN4, RAD51C, MTMR3, EIF1AX, RPS6KB1, CACNA1C, OAT, EXT2, GABRG2, AICDA, RAD51D,
CASP2, TLL1, FANCA, PSMC3IP, SMN2, PCBP1, FCN2, DCLRE1B, RAD9A, PLP1, BACE1, CD3D, SAT1, CRHR2, MAPK14, BRCA2, IKBKB, FANCD2, TRIM5, MUS81, KCNK5, ITGB1, EFHD2, ANO1, WDR83,
CLIC1, RAD21L1, HOXD4, DMPK, HELQ, GRK4, EIF5, SSRP1, SWSAP1, CDKN2A, EVL, TRPS1, SEPTIN2, TRIM33, GLRA1, SYCP3, PIDD1, NUCLEOLIN, RAD51B, GIPC2, CEP120, MTMR2, TERT, HBA2, TNFRSF10B,
MSH6, TRIM24, MORF4L1, RAD51, HSPA1B, ACO1, CCAR2, C8A, PCOLCE, OPRM1, PAX5, SBF2, SMARCA5, KLRD1, ATM, XRCC6, PTTG1, PNKP, SFPQ, HDAC9, CCR5, FIZ1, F2R, GEN1, SMARCAD1,
STOM, TP53BP1, KLRC1, NCOR1
